GO term: preribosome
Species: Nakaseomyces glabratus CBS 138
Database: Gene Ontology annotations
Description: Any complex of pre-rRNAs, ribosomal proteins, and associated proteins formed during ribosome biogenesis.
Identifier: GO:0030684
Parent terms: is a ribonucleoprotein complex
Child terms with annotated genes: 90S preribosome (1); preribosome, large subunit precursor (1); preribosome, small subunit precursor (1); small-subunit processome (1)
Aspect: cellular component
Evidence codes: IEA electronic annotation

Genes annotated directly (1):
- CAGL0F06853g: part of, IEA

Further genes annotated to more specific terms (4):
CAGL0I02376g, CAGL0M11110g, CAGL0M11616g, CAGL0J08844g
